delayed neural tube closure
Mus musculus, Mouse Genome Informatics, Mammalian Phenotype annotations of single-gene genotypes

delay in the last step in the formation of the neural tube, where the paired neural folds are brought together and fuse at the dorsal midline

Identifier: MP:0002621
Parent terms: is a abnormal neural tube closure
Child terms with annotated genes: delayed rostral neuropore closure (3); delayed caudal neuropore closure (1)

Genes whose perturbation gives this phenotype (30):
- Apaf1 (apoptotic peptidase activating factor 1): Apaf1<fog>/Apaf1<fog> PMID:9216040
- Axd (axial defects): Axd/Axd<+> PMID:21262862
- Cecr2 (CECR2, histone acetyl-lysine reader): Cecr2<Gt(pGT1)1Hemc>/Cecr2<Gt(pGT1)1Hemc> PMID:22045912; Cecr2<Gt(pGT1)1Hemc>/Cecr2<+> PMID:22045912
- Celsr1 (cadherin, EGF LAG seven-pass G-type receptor 1): Celsr1<Crsh>/Celsr1<+> PMID:25128525
- Csk (c-src tyrosine kinase): Csk<tm1Sia>/Csk<tm1Sia> PMID:8513497
- Epcam (epithelial cell adhesion molecule): Epcam<Gt(RST556)Byg>/Epcam<Gt(RST556)Byg> PMID:20046825
- Gen1 (GEN1, Holliday junction 5' flap endonuclease): Gen1<Tn(pb-Act-RFP)1.1Zhu>/Gen1<Tn(pb-Act-RFP)1.1Zhu> PMID:29483821
- Gli3 (GLI-Kruppel family member GLI3): Gli3<Xt>/Gli3<Xt> PMID:7976186; Gli3<Xt>/Gli3<Xt> PMID:6049666
- Glmn (glomulin, FKBP associated protein): Glmn<Gt(OST109778)Lex>/Glmn<Gt(OST109778)Lex> PMID:22405651
- Grhl3 (grainyhead like transcription factor 3): Grhl3<ct>/Grhl3<ct> PMID:1782873
- Hoxa1 (homeobox A1): Hoxa1<tm1Ipc>/Hoxa1<tm1Ipc> PMID:1680563
- Jarid2 (jumonji and AT-rich interaction domain containing 2): Jarid2<jumonji>/Jarid2<jumonji> PMID:7758946; Jarid2<jumonji>/Jarid2<jumonji> PMID:10446263
- Kdm2a (lysine (K)-specific demethylase 2A): Kdm2a<tm1d(KOMP)Mtok>/Kdm2a<tm1d(KOMP)Mtok> PMID:25463925
- Lrp2 (low density lipoprotein receptor-related protein 2): Lrp2<tm1Her>/Lrp2<tm1Her> PMID:8710893
- Mdfi (MyoD family inhibitor): Mdfi<tm1Krt>/Mdfi<tm1Krt> PMID:9799236
- Mesp1 (mesoderm posterior 1): Mesp1<tm3Ysa>/Mesp1<tm3Ysa> PMID:9739106
- Mirc5: Mirc5<tm1Jae>/Mirc5<tm1Jae> PMID:21844366
- nt (no turning deletion region): nt/nt PMID:9466889
- Pax2 (paired box 2): Pax2<1Neu>/Pax2<1Neu> PMID:8943028
- Pax3 (paired box 3): Pax3<Sp-7H>/Pax3<Sp-7H> PMID:15384171
- Prickle1 (prickle planar cell polarity protein 1): Prickle1<tm1.2Asw>/Prickle1<tm1.2Asw> PMID:25190059
- Rax (retina and anterior neural fold homeobox): Rax<tm1Mjam>/Rax<tm1Mjam> PMID:15789424; Rax<tm1Lwd>/Rax<tm1Lwd> PMID:15789424; Rax<tm1.2Lwd>/Rax<tm1.2Lwd> PMID:15789424
- Rybp (RING1 and YY1 binding protein): Rybp<tm1Nisa>/Rybp<+> PMID:16055728
- Serpinh1 (serine (or cysteine) peptidase inhibitor, clade H, member 1): Serpinh1<tm1Kzn>/Serpinh1<tm1Kzn> PMID:10995453
- Slc31a1 (solute carrier family 31, member 1): Slc31a1<tm1Djt>/Slc31a1<tm1Djt> PMID:11391005
- Smad5 (SMAD family member 5): Smad5<tm1Zuk>/Smad5<tm1Zuk> PMID:10079226
- Stil (Scl/Tal1 interrupting locus): Stil<tm1Mku>/Stil<tm1Mku> PMID:10385121
- Tcof1 (treacle ribosome biogenesis factor 1): Tcof1<tm1Mjd>/Tcof1<+> PMID:10888597
- Vangl2 (VANGL planar cell polarity 2): Vangl2<Lp>/Vangl2<+> PMID:16571627; Vangl2<Lp>/Vangl2<+> PMID:8088438; Vangl2<Lp>/Vangl2<+> PMID:25128525
- Zic3 (zinc finger protein of the cerebellum 3): Zic3<tm1Bca>/Zic3<tm1Bca> PMID:11959836; Zic3<tm1Bca>/Y PMID:11959836; Zic3<tm1Bca>/Zic3<+> PMID:11959836

Further genes annotated to more specific terms (4):
Tmem70, Zic2, Folr1, Hacd2
